microRNA set: peroxisome proliferator activated receptor signaling pathway
Species: Homo sapiens
Database: miEAA, miRPathDB GO Biological process mature

microRNAs (2):
- hsa-miR-138-5p
- hsa-miR-543
